Organism: Homo sapiens
Source: Harmonizome dataset TISSUES Text-mining Tissue Protein Expression Evidence Scores
Set type: tissue
Association: protein-tissue associations from automated text-mining of biomedical literature
Measurement: association by text-mining

Genes (1642):
ABCB1, CALCOCO2, CASP3, SI, TP53, OCLN, CDH1, BAX, TJP1, TOP1, AKT1, TYMS, CCND1, ANXA5, MUC2, PTGS2, CDKN1A, TNFSF10, ABCG2, BIRC5, CASP8, PARP1, CXCL8, ABCC3, TNF,
EGFR, CDX2, HRAS, CASP9, ABCC2, CLDN1, CYP3A4, IL1B, CLDN7, SLC15A1, HNF4A, JUN, BCL2L1, KRAS, FURIN, NPC1L1, MRPS7, CA7, NR1I2, NRAS, VDR, DPP4, CDK2, CLDN4, MMP7,
CHEK1, NQO1, APOB, SRC, FN1, CDK4, CCNB1, MMP2, CD44, ALPI, TFF3, ALPG, ALPP, NFKBIA, PROM1, ALPL, TYMP, H2AX, HDAC9, MMP9, MUC1, SLC11A2, UGT1A1, LCT, NTS,
PPARG, UGT1A6, ODC1, SLC36A1, SLC35A2, GSTA1, HNF1A, CEACAM5, MUC5B, SYNE1, PIGR, CYP1A1, CTNNB1, CFTR, APC, TNFRSF10B, MLH1, CDX1, MTOR, XIAP, B3GAT2, TF, EPCAM, SLCO2B1, FTH1,
FASLG, ALB, CDK1, GSTA2, VIP, SLC16A1, ICAM1, PPIG, GSTA4, UGT1A9, INS, AHR, STAT3, NOX1, GSTA3, SLC10A2, FTL, TGFB1, UGT1A10, LPA, CDC25C, CCL20, SELE, CAT, SMAD4,
CEACAM1, PCNA, NR1H4, UGT1A8, TFRC, TLR5, CA9, C19orf48P, ABCC1, RAC1, VEGFA, RAC3, LGALS7, MUC3A, MAPK8, HIF1A, GPX2, CEACAM6, LOX, IGHV3-30, SLC2A2, DIABLO, HSPA4, HEPH, CSN1S1,
ERBB2, UGT1A5, MTTP, MSH2, UGT1A7, ABCC4, AURKB, IGF1R, AXIN1, TLR4, DEFB4A, UGT1A3, GSTP1, DNMT1, ENPP7, APOA1, MYLK, CASP7, IFNA1, GAST, HSP90AA1, LTF, CCKBR, SOD2, TOB1,
PXN, UGT1A4, ANPEP, H3-7, CAV1, MET, HDAC1, H3-3B, H3-3A, MCRIP2, AIFM1, IL6, ZHX2, SLC26A3, STAT1, MAPK3, FLT1, ABCA1, NTSR1, MAPK14, EIF2AK3, MYC, IGF1, FOS, CYBRD1,
GSK3B, SLC46A1, SLC5A6, PTEN, CLDN3, DNMT3B, TRPV6, ZBTB10, PCSK6, CDC42, SLCO1B3, PTPA, KDR, DNTT, TNFRSF1A, CTNND1, SREBF2, TSPO, CRYZ, PCSK7, RGS19, ZEB1, PPARA, CD55, APOA4,
MVP, MYLK3, TLR2, DNAH8, KLF4, SLC25A26, GPX1, CDKN2A, CDKN1B, LGR5, GLB1, F2RL1, LEF1, MGMT, GPX4, DECR1, SLC40A1, NHERF2, MARVELD2, NOXA1, AK6, UPP1, CD79A, IL2, FADD,
TCN2, GAPDH, ITGA2, FABP6, RBP2, XAF1, CDC25A, SRSF1, ATM, PBK, TFF2, NR1I3, PLAU, HMGCR, CSK, TAP1, HNF1B, FABP2, JUP, S100G, GSTT2, SAT1, SLC22A1, GATA6, ACTB,
CD86, GSTT2B, RNGTT, ST6GAL1, DPYD, CXCL10, RHAG, SLC19A3, SLC2A1, AKR1B1, ACTG1, SP1, GPX5, MX1, BCL2, CXCR4, TOLLIP, SLCO1B1, IRF1, SLC2A5, CYP1A2, BIRC7, ERBB3, AREG, SCARB1,
ALOX5, STX3, IGFBP2, HAMP, TJP2, HMOX1, NHERF1, F2, BSG, CEL, TERT, MIR145, CYP24A1, KRT18, PLK1, EZR, SULT1A1, SLC6A6, PIK3CA, CSE1L, CDK6, BCL2L11, KHSRP, ESR2, STAT6,
TJP3, ENDOG, MGAT5, TXN, ITGB4, HGF, RELA, ANG, CDH17, SLC9A3, BECN1, SLC39A4, RB1, SLC19A2, TXNRD1, PTPN13, SULT1A4, WNT3A, MUC4, FMNL2, SEBOX, TNS4, CBL, IGF2, ERCC1,
FOLR1, ATF3, TOP3A, NFIB, SELENOS, IFNB1, IL17C, IL1A, PTGER4, APOC3, IL4, MYO5B, GSTM2, MUC6, CHKA, UGT2B7, NOS2, GDF15, SLC30A5, SLFN12, SLCO1A2, BIRC2, PRDX5, KEAP1, ESR1,
SENP2, CBS, APAF1, LAP3, ITGA9, RXRA, HDAC2, CCL2, GRPR, PRKDC, LY96, MUC12, FASN, LGALS3, TIAM1, DUT, SOAT2, NFIA, LAMP1, TRMT9B, NFE2L2, PDCL2, LGALS4, GPR35, MSH6,
SLC5A11, MAP4, CCND3, NOD2, PTPN12, NFIC, NFIX, DTX1, TFF1, PRODH, SST, SLC23A1, ST14, MS4A12, IGFBP7, ABCG8, AXIN2, ITGB1, DDIT3, SMUG1, TIMP1, LALBA, TNIK, PSMC6, CALM2,
CALM3, CBLIF, LEP, IGFBP6, CALM1, CHPF, CDH22, ITGB6, AKR1C1, STX2, IKBKB, MAPK9, HPGD, DHFR, BBC3, XRCC6, SULT1C3, PDCD4, ILK, CLDN8, IL13, CD24, CD4, NR3C1, ABCG5,
XBP1, TIMP2, PDZK1, JAK2, CYP27B1, FPGS, ACSL5, KRT20, SLC60A2, ELANE, KRT8, GRP, MIR21, MIR32, CXCL12, ST3GAL1, EGR1, STX1A, UCK1, UCKL1, ATP7A, HPGDS, FGF19, TFIP11, ATF4,
CSF2, F11R, TK1, MMP10, PRDX1, TLR3, MUC17, ADHFE1, PTPRD, BIRC3, SLC30A1, CARD17P, SULT1A3, CD58, DACH1, SLC16A5, PPARD, CYP2D7, LTBR, OSGIN2, CASR, FSCN1, TSPAN8, RARB, FUT3,
CASP4, AKR1B10, VCAM1, EEA1, CYP2D6, VCL, SLC39A1, ACTA1, HSPD1, CYP1B1, PTPN11, FGF7, PHB2, MYD88, SMAD2, CRB3, UCK2, F3, NOXO1, LRRC25, IGFBP3, HFE, ANXA2, SPINK1, UGT2B4,
HDAC3, PMS1, PRF1, MIR221, HK2, PLS1, CTU1, EIF4EBP1, CTSD, MGAM, BCL9L, PCSK9, MFGE8, GSTA5, HAS3, SOCS3, SLC1A5, GADD45A, ADRA2A, ETS1, TNFRSF12A, ANAPC10, MDM2, M6PR, POR,
PAOX, SLC34A2, MIR192, SARS1, EPHB2, WEE1, CTSB, KRT23, MAN1A1, MEP1A, LPAR2, CLIC1, S100A4, DCK, CERS6, JUND, ST8SIA2, FBXO17, XPO1, CAMP, MIR22, TNFRSF10A, SNAI1, CASP2, IFNGR1,
AQP3, TCF7L2, RUNX3, HINT1, TNNI3, PNLIP, GUCY2C, CDCP1, H4C3, H4C2, H4C1, H4C6, H4C5, H4C4, H4C12, H4C11, H4C9, H4C8, H4C15, H4C14, H4C13, H4C16, ABCB4, DNAJB7, SLC25A16,
HLA-A, CGN, FGF2, HDAC8, CYP2B6, SYMPK, CYP2C19, GUK1, IGFBP4, SESN1, NHERF4, CANX, CDH2, P2RY2, AMD1, DKK1, CREB1, CDC25B, HSP90B1, SLCO3A1, CD320, HPSE, MAPT, AKR1C2, CCNB1IP1,
MAP7, GSR, TMEM8B, NKD2, HMGA2, BUB1B, STARD7, KLF5, BNIP3, GLI1, DLC1, CYP2C9, RPUSD2, MAP2, RHOB, SELP, IL32, VEGFC, ST3GAL3, HDAC11, SNX1, CES1, EIF4E, MMP1, ENSA,
NCAM1, BCL9, ATP8B1, TLR9, ACE2, MSN, SLC6A4, FXYD3, GUSB, FUT1, FOLR2, ITGB8, HBA1, TGM2, AKR1C4, RNASEH2A, MIR133B, CD82, NOTCH1, SLC31A1, CLEC19A, SUMF2, RPS6KB1, COL18A1, SYTL5,
YWHAE, SMPD1, SSUH2, FCGRT, WNT5A, TGFB2, PI3, NMT1, ITGAL, HBA2, ROCK1, NUAK1, BMI1, IER5L, ABCC13, PMS2, CXCL1, SNAP23, FZD10, SLC52A3, SLC26A6, PAK1, GPR39, ITGB7, MTDH,
KCNN4, BAK1, HPD, GATA5, RAD51, SPN, USF1, MX2, PRKAR2B, PTPN1, AURKA, B2M, NPR1, CXADR, PUF60, CDK15, PLCG1, SLC27A4, MYO18B, SPINT1, MARVELD3, SULT1C2, USF2, ACE, LAMP2,
TCN1, ARHGEF1, DUOX1, ARSH, GLS, ENC1, CLDN5, C2orf68, SLC30A4, CASP6, ADSL, STC1, TRPV5, ATG16L1, SIRT1, GCG, ANAPC5, GLI2, PKM, PLAAT2, PGLYRP3, LTB4R, HSD17B6, FRAT1, EIF2S1,
GPLD1, IFNA2, ATR, CBR3, ANGPTL4, HECA, NDUFA13, AKT2, GAL3ST2, PITRM1, RDX, LRRC24, ZDHHC1, KIAA0753, PTK2, MAP3K20, BBS9, POU2AF3, HSPA9, LGALS9, TNS1, LGALS1, GCSH, FEM1B, CHST5,
RIPK1, NUCLEOLIN, SELL, KRT19, TP53TG3, PLG, FHL2, PCCA, SAP30BP, HSD11B2, WNT1, TMSB4X, RAB8A, MIR215, TM7SF3, IL22RA1, IP6K3, STXBP2, PCBP4, GOT2, FOXM1, TYRO3, SPHK1, MT2A, CES2,
HNRNPM, CHFR, FAM161B, SP4, RGPD1, CHRDL1, APOA2, NBPF10, SDC2, INSR, RNH1, SELENOH, REL, EEF1A1, KLK14, CCR6, HBEGF, LYZ, CLDN2, ELAVL1, ING1, BIK, ABCG1, FUT2, TFB1M,
SULT1A2, DUOX2, TNC, NOTO, POF1B, MFAP3L, GLS2, DEFB1, ATG5, ADCY2, CTSS, SOX2, ITGA6, CILK1, FLOT1, CDK7, SCNN1A, PKN1, CAPZA1, ADA, CEACAM7, ATF2, CNR1, XAGE1B, COLCA1,
POU2AF2, PPP2CA, NR0B2, CCNE1, CADM1, WIF1, FRMPD2, ELMO3, RAB22A, EIF3B, SLC5A1, CD46, FAM133A, CD63, RPL29, DR1, SLC16A4, ROCK1P1, ODAD3, ATP2C1, GPR162, GART, SERPINB1, TMPRSS4, PLA2G1B,
TOX, SULT2A1, SLC15A4, ITGAV, RPTOR, SUMO1, CXCR1, ARL3, NFKBIE, MST1, CP, TTYH2, HDGF, IL10, UFD1, SFN, B4GALNT2, SIAH1, SLC29A1, IFNG, IMP3, CEMIP, MAP1LC3B, ASCL2, GCLC,
CD80, PATJ, CPA1, TRIM41, STON1, MAP3K21, CCNB2, YES1, GATA4, FGF1, SPP1, DYRK1B, NDRG1, IQGAP1, HSF1, MLKL, CA4, UBN1, SDCBP2, CSGALNACT1, PPP1R12A, EPHB4, HMGB1, IL15, TNFRSF9,
GRB2, SAMD14, SENP1, IPCEF1, CASK, CXCR2, PYGB, DPY19L1, PYGL, SPANXB1, TKT, IRAK2, UMPS, THBS1, RAB6A, SLC10A3, GIPC2, AFAP1L2, BRCA1, TNFRSF1B, PTP4A3, SEC23IP, TUBA1A, UGT2B15, REPS1,
CHI3L1, PYGM, SLC6A1, FGFR2, GAA, TFB2M, TNFRSF6B, FUBP1, KIF11, RNASE1, TOP2B, MT1G, ITGA1, MIR27B, SLCO6A1, SLC22A3, CIAPIN1, DHDH, PPP1R15A, BRD8, POLI, MAEL, PTHLH, LDLR, OLFM4,
RNASET2, PRAG1, LMNB1, ONECUT1, P4HB, TPT1, RIPK3, CTRL, BNIP3L, SLC43A2, NDUFC2, C3, AKR1C3, ABCB11, HGS, SDHAF2, SLC22A8, PYY, IGF2R, NANOG, CLPP, ERVW-1, HK1, RELB, RNF26,
RETNLB, MRE11, SLC52A1, PTGS1, LIN28B, SMO, MSH3, USP5, GTSE1, CFLAR, SCNN1G, ST3GAL4, YPEL3, ASCC3, KDM3A, YBX3, CDKN2B, CYP2C8, LASP1, THSD1, PTGES, ZNF148, CALB1, WNT2B, UGT2A3,
H3-4, GZMB, PTGDR, DSG2, DVL1, PAK4, COPS5, YBX1, KDM4B, MGAT3, SGK1, DEFA6, APOE, ATG7, ATIC, IFT38, SMAD3, SREBF1, FGFR3, CCNG2, RHOA, PYCR1, ACTN4, APOBEC1, NOCT,
SFRP2, ZDHHC9, CYTH2, CD34, KLRK1, ENO1, CCK, HLA-B, CD59, OGT, MBL2, ADAM19, ATF6, TEX2, EPHA2, DGCR8, APOL6, LTA4H, TYR, RAC2, ITGA5, CYP26A1, NANOS1, EEF2, MIR214,
PON2, SDF4, CD226, ABCC5, JAK1, ACTN1, PIK3R3, APRT, DNAJB8, MYO6, RCC1, LDHA, ACO1, ALDH1A1, UGCG, CALB2, ERN2, P2RY4, HSPA1A, SFRP1, CTNNA1, SLC13A2, SMS, BCKDHB, HNMT,
UPRT, SORT1, TAGLN, REG4, MYO9A, CENPF, HSPA8, FAM13A, BOC, RBP1, TPGS2, OMG, PRNP, AKAP12, ARHGDIB, PTK6, LGALS8, RGCC, MAP2K4, TNFRSF10D, TCF12, SLC9A1, CDC20, DNM2, TNFAIP3,
MYL12A, RAN, SPINK4, LAMB2, NKD1, SP3, GAL3ST4, SLC16A3, CXCL9, GAL3ST3, TRIB3, CELF2, HMX2, PTTG1, VSIR, SLC6A14, SNX18, KAT5, BRS3, RHOBTB1, GSTM5, HSP90AB1, PON3, NUBP1, S100P,
CDC14B, MAP2K1, MIRLET7E, EPHA1, SELENOW, ITGB2, SLC15A2, C1GALT1, UBE2Q1, UBE2Q2, ING5, ZNF703, BRAF, ING3, BAG3, MIR26B, STRADB, GPA33, MCRS1, BTBD3, LPAR5, MELK, LPAR4, PLEKHG6, RFC5,
RNF125, TAF12, SEMA4F, HHIP, UBE2H, SUFU, PGM1, RFC3, OSBPL1A, RFC4, MACC1, RAB2B, PSMA5, SNCG, ATP2A3, ST6GALNAC1, TMPRSS15, NEK2, TRAK1, TNFRSF19, PPP1R1C, CTPS2, SRPK1, ABCA2, MPP3,
DKK3, FHIT, GPR132, MAP3K1, RTEL1, BEST4, NSL1, DIS3, CHMP2A, GML, COX6B1, ZEB2, ACKR3, DEAF1, MIR186, CCNY, CTHRC1, RAB25, SIGLEC11, LMO7, ZBTB7A, TKTL1, AGFG1, KHK, ABCA10,
MTO1, MARCKSL1, NPR2, STK3, PA2G4, GLI3, ZFYVE9, HDAC4, MEX3D, TP73, ABCA9, CDK2AP1, GALNT1, CLEC4G, ONECUT2, B4GALNT3, HEMGN, LCP1, KIF23, STK26, GAGE12G, NEK8, RALY, ABCA6, CPA5,
MIER1, FCGR3A, POLR3D, MTMR3, ABCA5, TRAPPC4, GINS4, E2F3, BARD1, PTP4A1, SEPTIN1, PSMD4, DNAJC10, CUX1, VANGL1, AKT3, RARS2, SH3PXD2A, KLK6, MEPE, RFC1, E2F4, FCGR1A, FOXO4, TGFBR2,
EXTL3, ABCA8, VANGL2, S100A5, TIPIN, RAP1B, LRRC3B, HAS2, C1GALT1C1, CEACAM8, PATZ1, TRADD, ERCC3, PIK3CG, NCF4, PSMD10, CPSF6, ALDH4A1, FGFR4, CALD1, HNRNPK, RGS11, SLC39A14, HLA-C, CREB3L4,
VAV1, ARVCF, GLRX3, OXA1L, EPS8, ZBTB16, B4GALT1, SCIN, MAP3K9, ACAP1, ETV4, RPS19, BMF, TRRAP, EEF1D, RAP2A, BNIP2, VRK1, PSMB10, ANTXR1, TBPL1, CDK20, PAGE5, RAD17, MIR31,
RAB3IL1, SCGB1D1, PSAT1, SESN2, MGAT2, IL1R1, RPL39, DDX6, NNAT, CPLX1, PALS1, NIPSNAP3B, RANGAP1, JAK3, MED17, ABCA7, NLK, REPS2, JAG1, ITGA3, ELOVL4, NBL1, MMD, SCGB2A1, D2HGDH,
LLGL2, TWNK, B4GALNT1, CACYBP, PSMB3, KCNH6, NBR1, CPLX2, DMBT1, CAB39, SOX13, NDRG2, RPS27L, GPAM, MIR4315-2, MIR4315-1, SATB1, IL18BP, DFFB, ATP1B1, CTSL, NAT1, ESRP1, GINS2, QRSL1,
SERPINB5, RAB2A, CTNND2, GRIN3B, SMPD3, SHF, CSF2RA, PRPS2, SLC8A2, CHD1L, PARP2, KIF20B, HDC, BAMBI, GRIN1, H1-5, CHST14, CCT8, MYB, TUB, CNN1, TLE4, DNAJA4, ADAMTS15, TOM1L1,
MIR93, HOPX, TACR1, IGHA1, THAP11, ITGAX, SYNJ2BP, DDR1, CCNH, NLRP9, RP9, GUCY2F, SFRP5, NPPC, PIP4K2B, CYP2F1, PSD, CAMK2N2, POU2F1, CRABP1, CHSY1, IL22RA2, RBL2, HACD3, EHD2,
RUVBL2, MCC, LGALS7B, MLLT1, RNF34, FBXO44, ADAMTS18, PINX1, MED25, PAQR3, RANBP2, WDR83, OR10A4, E2F8, NELL2, SPANXA1, SPANXA2, EPS15, EIF3E, RFX5, CHSY3, TP53AIP1, SERTAD1, AP1M2, ST3GAL2,
MYT1, ECRG4, BOK, PPAN, SAMD9L, SRM, XAGE2, FBXW11, AMBRA1, SLC6A13, TEX15, ADGRG6, AP2M1, EPB41L4A, FBXL15, VCX, IK, TRPM1, VDAC1, VCX2, PCOLCE, H3C7, H3C8, H3C4, H3C12,
H3C11, H3C2, ZBTB4, GSN, HYCC1, CTCF, VCX3B, PASK, USHBP1, CHD7, ID2, DOCK1, NEURL1, GNGT1, PLEKHO1, MED19, VCX3A, PIK3C3, GIPC3, CDC73, TNFRSF25, LPO, LYPD3, CTSA, AHRR,
SNPH, HELZ, PDCD2, CEACAM3, LGMN, MSI2, INSL6, NFE2L3, H3C6, DUSP10, SERPINB8, GGA2, FOXN1, NOD1, PHLPP2, RBMX, WNT8B, GRM8, BATF2, RPL3, CORIN, H3C3, DDX3X, H3C10, HDAC10,
ATP6V1C1, APCDD1, SAMD9, NME3, LEPR, NME4, CAPG, USH1C, TFPI, H3C1, PSMB4, LZTS2, ASAP1, BEST2, BTG2, SLC5A5, SUGP1, MYRF, S100A10, ITK, SNAI2, ROBO1, SNN, FUT8, PGK2,
RBCK1, NCOA1, RFC2, DAP, BCAR1, NAGPA, RAB10, LOXL3, PROM2, FADS1, UNC5A, CASP8AP2, ACVR2A, MAP3K11, DNA2, PRG2, C1QBP, OLIG1, NUDCD1, LMLN, LACTB, PRSS1, RECQL4, MYCL, FEN1,
IGHMBP2, CXXC4, PBX3, CDC7, PAK3, PPM1A, CTNNA3, DIO1, TYK2, MZF1, MTA1, S100A6, CSPG5, DCTD, LOXL4, SOX21, RPL4, MTSS1, MT1F, ARSA, GAGE12F, CARD16, ADAM17, LCP2, HELT,
BIRC6, CLN3, TNFSF15, MTM1, RIN1, CYP2W1, PTGR1, PRIMA1, RALBP1, TM4SF1, GIPC1, LIN9, NUCKS1, ARPC5L, PCSK1, ID4, BTN2A1, EPHA8, EIF4A1, KRTAP11-1, MMP17, ABCA3, ERO1A, SMAD6, FUT5,
KDM5A, OR2AG1, FRAT2, MUC13, GYPA, MYLIP, RNF112, SH3PXD2B, DDX39A, MIR191, COASY, TLE1, ADRA2B, MLF2, FZD1, SPARCL1, LRG1

Gene set: colorectal adenocarcinoma cell line
